# phosphatidylinositol biosynthetic process

Organism: Drosophila melanogaster
Source: Gene Ontology annotations
Aspect: biological process
Evidence codes: IBA biological aspect of ancestor; IEA electronic annotation; TAS traceable author statement

The chemical reactions and pathways resulting in the formation of phosphatidylinositol, any glycophospholipid in which the sn-glycerol 3-phosphate residue is esterified to the 1-hydroxyl group of 1D-myo-inositol.

Genes annotated directly (6):
- CG3632 (uncharacterized protein): involved in, IEA
- CG5608 (uncharacterized protein): involved in, IEA; IBA
- CG6051 (uncharacterized protein): involved in, IEA
- frj (farjavit): involved in, IBA
- Pis (Phosphatidylinositol synthase): involved in, IBA
- rdgA (retinal degeneration A): involved in, TAS PMID:10611962

Identifier: GO:0006661
Synonyms: phosphatidylinositol anabolism; phosphatidylinositol biosynthesis; phosphatidylinositol formation; phosphatidylinositol synthesis; phosphoinositide biosynthesis; phosphoinositide biosynthetic process
Parent terms: is a glycerophospholipid biosynthetic process; is a phosphatidylinositol metabolic process
